Relations of Homo sapiens NEDD8 in MSigDB transcription factor motif sets, through Pathway Commons

NEDD8 has its expression controlled by ELK1; ETS1; ETS2; ETV7; GABPA; GABPB2; LEF1; MIF; MYB; NR3C1; ZEB1.